microRNA set: axon development (GO:0061564)
Species: Homo sapiens
Database: miEAA, GO Annotations indirect mature

microRNAs (442):
hsa-let-7a-5p, hsa-let-7b-5p, hsa-let-7e-5p, hsa-let-7i-5p, hsa-miR-1-3p, hsa-miR-106a-5p, hsa-miR-106b-5p, hsa-miR-1200, hsa-miR-122-5p, hsa-miR-1224-5p, hsa-miR-1236-5p, hsa-miR-1237-5p, hsa-miR-1238-5p, hsa-miR-124-3p, hsa-miR-1245b-5p, hsa-miR-1247-3p, hsa-miR-1248, hsa-miR-1251-3p, hsa-miR-1251-5p, hsa-miR-1255a, hsa-miR-1255b-5p, hsa-miR-1257, hsa-miR-1266-5p, hsa-miR-1270, hsa-miR-1275,
hsa-miR-1277-5p, hsa-miR-128-1-5p, hsa-miR-128-2-5p, hsa-miR-129-5p, hsa-miR-1295b-3p, hsa-miR-1304-5p, hsa-miR-1306-5p, hsa-miR-130a-3p, hsa-miR-130b-3p, hsa-miR-130b-5p, hsa-miR-132-3p, hsa-miR-1324, hsa-miR-133a-5p, hsa-miR-1343-5p, hsa-miR-136-5p, hsa-miR-138-5p, hsa-miR-142-3p, hsa-miR-142-5p, hsa-miR-143-5p, hsa-miR-146a-5p, hsa-miR-146b-5p, hsa-miR-1470, hsa-miR-147a, hsa-miR-149-3p, hsa-miR-155-5p,
hsa-miR-15a-3p, hsa-miR-16-5p, hsa-miR-17-3p, hsa-miR-17-5p, hsa-miR-181a-3p, hsa-miR-183-5p, hsa-miR-185-5p, hsa-miR-1908-5p, hsa-miR-1909-3p, hsa-miR-190a-3p, hsa-miR-190a-5p, hsa-miR-1910-3p, hsa-miR-1915-5p, hsa-miR-192-5p, hsa-miR-193b-3p, hsa-miR-194-3p, hsa-miR-19a-3p, hsa-miR-19b-3p, hsa-miR-200b-3p, hsa-miR-200c-3p, hsa-miR-202-5p, hsa-miR-20a-5p, hsa-miR-20b-5p, hsa-miR-21-3p, hsa-miR-21-5p,
hsa-miR-211-3p, hsa-miR-2110, hsa-miR-2113, hsa-miR-2115-3p, hsa-miR-215-5p, hsa-miR-218-5p, hsa-miR-223-3p, hsa-miR-223-5p, hsa-miR-2276-3p, hsa-miR-2277-5p, hsa-miR-2355-5p, hsa-miR-2681-5p, hsa-miR-2682-5p, hsa-miR-26b-5p, hsa-miR-2861, hsa-miR-296-3p, hsa-miR-297, hsa-miR-299-5p, hsa-miR-29b-1-5p, hsa-miR-301a-3p, hsa-miR-301b-3p, hsa-miR-302a-3p, hsa-miR-302b-3p, hsa-miR-302c-3p, hsa-miR-302c-5p,
hsa-miR-302d-3p, hsa-miR-302e, hsa-miR-3064-5p, hsa-miR-30a-5p, hsa-miR-3116, hsa-miR-3121-3p, hsa-miR-3127-3p, hsa-miR-3142, hsa-miR-3145-3p, hsa-miR-3149, hsa-miR-3150a-3p, hsa-miR-3157-3p, hsa-miR-3180, hsa-miR-3180-3p, hsa-miR-3180-5p, hsa-miR-3184-5p, hsa-miR-3192-3p, hsa-miR-3196, hsa-miR-3202, hsa-miR-320a-3p, hsa-miR-324-5p, hsa-miR-328-5p, hsa-miR-329-3p, hsa-miR-335-5p, hsa-miR-337-3p,
hsa-miR-342-5p, hsa-miR-34a-5p, hsa-miR-34b-5p, hsa-miR-34c-5p, hsa-miR-3609, hsa-miR-361-5p, hsa-miR-3615, hsa-miR-3616-3p, hsa-miR-3616-5p, hsa-miR-362-3p, hsa-miR-3652, hsa-miR-3666, hsa-miR-3667-3p, hsa-miR-3677-5p, hsa-miR-369-3p, hsa-miR-3692-3p, hsa-miR-3692-5p, hsa-miR-372-3p, hsa-miR-373-3p, hsa-miR-374a-3p, hsa-miR-374a-5p, hsa-miR-374b-5p, hsa-miR-374c-3p, hsa-miR-374c-5p, hsa-miR-378a-5p,
hsa-miR-382-5p, hsa-miR-3915, hsa-miR-3919, hsa-miR-3924, hsa-miR-3925-5p, hsa-miR-3926, hsa-miR-3934-3p, hsa-miR-3944-5p, hsa-miR-3960, hsa-miR-423-5p, hsa-miR-4260, hsa-miR-4263, hsa-miR-4270, hsa-miR-4271, hsa-miR-4278, hsa-miR-429, hsa-miR-4295, hsa-miR-4306, hsa-miR-4307, hsa-miR-4312, hsa-miR-4328, hsa-miR-4430, hsa-miR-4436b-3p, hsa-miR-4436b-5p, hsa-miR-4441,
hsa-miR-4455, hsa-miR-4466, hsa-miR-4467, hsa-miR-4469, hsa-miR-4482-3p, hsa-miR-4488, hsa-miR-4489, hsa-miR-4493, hsa-miR-449a, hsa-miR-449b-5p, hsa-miR-449c-3p, hsa-miR-449c-5p, hsa-miR-4505, hsa-miR-450a-2-3p, hsa-miR-4518, hsa-miR-4527, hsa-miR-4531, hsa-miR-4533, hsa-miR-454-3p, hsa-miR-455-3p, hsa-miR-4632-5p, hsa-miR-4644, hsa-miR-4658, hsa-miR-4659a-3p, hsa-miR-4659b-3p,
hsa-miR-4664-5p, hsa-miR-4665-5p, hsa-miR-4666b, hsa-miR-4667-3p, hsa-miR-4689, hsa-miR-4697-3p, hsa-miR-4697-5p, hsa-miR-4705, hsa-miR-4712-3p, hsa-miR-4716-3p, hsa-miR-4717-5p, hsa-miR-4719, hsa-miR-4722-5p, hsa-miR-4723-5p, hsa-miR-4725-3p, hsa-miR-4728-5p, hsa-miR-4729, hsa-miR-4731-5p, hsa-miR-4733-5p, hsa-miR-4753-3p, hsa-miR-4758-5p, hsa-miR-4761-3p, hsa-miR-4762-3p, hsa-miR-4765, hsa-miR-4768-5p,
hsa-miR-4772-3p, hsa-miR-4778-3p, hsa-miR-4793-5p, hsa-miR-4795-5p, hsa-miR-4796-3p, hsa-miR-493-5p, hsa-miR-495-3p, hsa-miR-495-5p, hsa-miR-5003-3p, hsa-miR-5008-5p, hsa-miR-500a-5p, hsa-miR-501-5p, hsa-miR-5010-3p, hsa-miR-5011-5p, hsa-miR-502-5p, hsa-miR-503-3p, hsa-miR-504-3p, hsa-miR-506-5p, hsa-miR-5088-3p, hsa-miR-5089-3p, hsa-miR-5090, hsa-miR-511-3p, hsa-miR-517-5p, hsa-miR-518a-5p, hsa-miR-5192,
hsa-miR-5193, hsa-miR-5197-3p, hsa-miR-519a-3p, hsa-miR-519b-3p, hsa-miR-519c-3p, hsa-miR-519d-3p, hsa-miR-520a-3p, hsa-miR-520a-5p, hsa-miR-520b-3p, hsa-miR-520c-3p, hsa-miR-520d-3p, hsa-miR-520e-3p, hsa-miR-520g-3p, hsa-miR-520h, hsa-miR-525-5p, hsa-miR-526b-3p, hsa-miR-527, hsa-miR-539-5p, hsa-miR-544a, hsa-miR-548ac, hsa-miR-548ae-3p, hsa-miR-548ah-3p, hsa-miR-548ah-5p, hsa-miR-548aj-3p, hsa-miR-548am-3p,
hsa-miR-548aq-3p, hsa-miR-548av-5p, hsa-miR-548bb-3p, hsa-miR-548d-3p, hsa-miR-548e-5p, hsa-miR-548h-3p, hsa-miR-548j-3p, hsa-miR-548k, hsa-miR-548n, hsa-miR-548q, hsa-miR-548s, hsa-miR-548x-3p, hsa-miR-548z, hsa-miR-552-5p, hsa-miR-5571-5p, hsa-miR-5572, hsa-miR-5580-3p, hsa-miR-5580-5p, hsa-miR-5589-5p, hsa-miR-5590-3p, hsa-miR-567, hsa-miR-568, hsa-miR-5688, hsa-miR-5692b, hsa-miR-5692c,
hsa-miR-5693, hsa-miR-5696, hsa-miR-5698, hsa-miR-5704, hsa-miR-573, hsa-miR-574-5p, hsa-miR-576-5p, hsa-miR-5787, hsa-miR-579-3p, hsa-miR-586, hsa-miR-590-3p, hsa-miR-592, hsa-miR-593-3p, hsa-miR-597-5p, hsa-miR-605-5p, hsa-miR-6071, hsa-miR-6074, hsa-miR-6131, hsa-miR-6132, hsa-miR-615-3p, hsa-miR-615-5p, hsa-miR-618, hsa-miR-620, hsa-miR-621, hsa-miR-627-3p,
hsa-miR-639, hsa-miR-6499-3p, hsa-miR-6503-5p, hsa-miR-6504-5p, hsa-miR-6509-3p, hsa-miR-6511a-5p, hsa-miR-655-3p, hsa-miR-656-3p, hsa-miR-663a, hsa-miR-664a-3p, hsa-miR-664b-3p, hsa-miR-6716-5p, hsa-miR-6717-5p, hsa-miR-6720-3p, hsa-miR-6722-3p, hsa-miR-6732-5p, hsa-miR-6734-3p, hsa-miR-6735-5p, hsa-miR-6738-3p, hsa-miR-6740-5p, hsa-miR-6741-5p, hsa-miR-6744-5p, hsa-miR-6749-3p, hsa-miR-675-3p, hsa-miR-675-5p,
hsa-miR-6751-5p, hsa-miR-6752-5p, hsa-miR-6754-5p, hsa-miR-6756-3p, hsa-miR-6763-5p, hsa-miR-6768-3p, hsa-miR-6770-5p, hsa-miR-6774-5p, hsa-miR-6775-5p, hsa-miR-6777-5p, hsa-miR-6778-3p, hsa-miR-6780b-5p, hsa-miR-6781-5p, hsa-miR-6784-5p, hsa-miR-6785-5p, hsa-miR-6787-5p, hsa-miR-6790-5p, hsa-miR-6794-5p, hsa-miR-6795-5p, hsa-miR-6803-5p, hsa-miR-6805-5p, hsa-miR-6808-5p, hsa-miR-6809-3p, hsa-miR-6810-5p, hsa-miR-6816-5p,
hsa-miR-6817-3p, hsa-miR-6818-3p, hsa-miR-6818-5p, hsa-miR-6823-5p, hsa-miR-6825-5p, hsa-miR-6828-3p, hsa-miR-6833-3p, hsa-miR-6835-3p, hsa-miR-6835-5p, hsa-miR-6836-5p, hsa-miR-6841-3p, hsa-miR-6842-3p, hsa-miR-6842-5p, hsa-miR-6844, hsa-miR-6845-3p, hsa-miR-6846-5p, hsa-miR-6848-5p, hsa-miR-6854-5p, hsa-miR-6857-5p, hsa-miR-6858-5p, hsa-miR-6867-5p, hsa-miR-6868-3p, hsa-miR-6870-5p, hsa-miR-6873-3p, hsa-miR-6875-3p,
hsa-miR-6879-5p, hsa-miR-6883-5p, hsa-miR-6885-5p, hsa-miR-6886-3p, hsa-miR-6887-5p, hsa-miR-6889-5p, hsa-miR-6893-5p, hsa-miR-6895-3p, hsa-miR-7-1-3p, hsa-miR-7-2-3p, hsa-miR-7109-5p, hsa-miR-7110-3p, hsa-miR-7110-5p, hsa-miR-7111-5p, hsa-miR-7151-5p, hsa-miR-7153-5p, hsa-miR-7159-3p, hsa-miR-744-5p, hsa-miR-7515, hsa-miR-7843-5p, hsa-miR-7849-3p, hsa-miR-8054, hsa-miR-8063, hsa-miR-8065, hsa-miR-8068,
hsa-miR-8072, hsa-miR-8084, hsa-miR-873-5p, hsa-miR-874-3p, hsa-miR-874-5p, hsa-miR-892c-5p, hsa-miR-9-3p, hsa-miR-9-5p, hsa-miR-92a-1-5p, hsa-miR-93-3p, hsa-miR-93-5p, hsa-miR-938, hsa-miR-939-5p, hsa-miR-940, hsa-miR-95-5p, hsa-miR-96-5p, hsa-miR-99a-5p
